# AAAGUAA

Organism: Homo sapiens
Source: miEAA, miRBase Seed family mature

microRNAs (23):
hsa-miR-548aq-5p hsa-miR-548ap-5p hsa-miR-548ae-5p hsa-miR-548i hsa-miR-548h-5p hsa-miR-548ab hsa-miR-548am-5p hsa-miR-548b-5p hsa-miR-548a-5p hsa-miR-548w hsa-miR-559 hsa-miR-548c-5p hsa-miR-548j-5p hsa-miR-548au-5p hsa-miR-548ad-5p hsa-miR-548y hsa-miR-548ar-5p hsa-miR-548d-5p hsa-miR-548o-5p hsa-miR-548as-5p hsa-miR-548ak hsa-miR-548bb-5p hsa-miR-548ay-5p
